# human immunodeficiency virus infectious disease

Organism: Saccharomyces cerevisiae S288C
Source: Alliance of Genome Resources disease annotations
Evidence codes: IEA electronic annotation

A viral infectious disease that results in destruction of immune system, leading to life-threatening opportunistic infections and cancers, has material basis in Human immunodeficiency virus 1 (Lentivirus humimdef1) or Human immunodeficiency virus 2 (Lentivirus humimdef2), which are transmitted by sexual contact, transmitted by transfer of blood, semen, vaginal fluid, pre-ejaculate, or breast milk, transmitted by congenital method, and transmitted by contaminated needles. The virus infects helper T cells (CD4+ T cells) which are directly or indirectly destroyed, macrophages, and dendritic cells. The infection has symptom diarrhea, has symptom fatigue, has symptom fever, has symptom vaginal yeast infection, has symptom headache, has symptom mouth sores, has symptom muscle aches, has symptom sore throat, and has symptom swollen lymph glands.

Associated genes (6):
- CPR1 (peptidylprolyl isomerase CPR1): implicated via orthology, IEA based on PPIA (Hsa)
- STE6 (ATP-binding cassette a-factor transporter STE6): marker via orthology, IEA based on Abcb1b (Rno); IEA based on ABCB1 (Hsa) | implicated via orthology, IEA based on ABCB1 (Hsa), Abcb1b (Rno)
- TEL1 (DNA-binding protein kinase TEL1): marker via orthology, IEA based on ATM (Hsa)
- PHO85 (cyclin-dependent serine/threonine-protein kinase PHO85): implicated via orthology, IEA based on Cdk5 (Rno)
- RLI1 (Fe-S cluster-binding ribosome biosynthesis protein): implicated via orthology, IEA based on ABCE1 (Hsa)
- CPR3 (peptidylprolyl isomerase CPR3): implicated via orthology, IEA based on PPIA (Hsa)

Further genes annotated to more specific terms (2):
- BNA2 (dioxygenase BNA2)
- RAD3 (TFIIH/NER complex ATP-dependent 5'-3' DNA helicase subunit RAD3)

Identifier: DOID:526
Synonyms: HIV Infection; HIV Infections; HTLV-III Infection; HTLV III Infections; HTLV-III-LAV Infection; T lymphotropic virus type III infections, human
Parent terms: is a primary immunodeficiency disease; is a Viral Sexually Transmitted Diseases; is a Lentivirus Infections
Child terms with annotated genes: acquired immunodeficiency syndrome (3)
